ACETIC ACID
Homo sapiens, Probes & Drugs

Targets (27):
- CELA1 (chymotrypsin like elastase 1): inhibitor
- FFAR3 (free fatty acid receptor 3): agonist; cellular pActivity 4.92
- NOS3 (nitric oxide synthase 3): inhibitor
- LACZ: inhibitor
- CALM3 (calmodulin 3): inhibitor
- FYN (FYN proto-oncogene, Src family tyrosine kinase): biochemical pActivity 6.05
- GLMS: inhibitor
- PFF0160C: inhibitor
- CALM1 (calmodulin 1): inhibitor
- ABAT (4-aminobutyrate aminotransferase): inhibitor
- GSS (glutathione synthetase): inhibitor; covalent
- TXN (thioredoxin): inhibitor
- NOS1 (nitric oxide synthase 1): inhibitor
- HPD (4-hydroxyphenylpyruvate dioxygenase): inhibitor
- MMP12 (matrix metallopeptidase 12): inhibitor
- CA2 (carbonic anhydrase 2): inhibitor
- LTA4H (leukotriene A4 hydrolase): inhibitor
- CALM2 (calmodulin 2): inhibitor
- SOD1 (superoxide dismutase 1): inhibitor
- LCK (LCK proto-oncogene, Src family tyrosine kinase): biochemical pActivity 6.04
- AKR1C3 (aldo-keto reductase family 1 member C3): inhibitor
- FFAR2 (free fatty acid receptor 2): agonist; biochemical pActivity 4.6
- BLAZ: inhibitor
- ACE (angiotensin I converting enzyme): inhibitor
- ESR2 (estrogen receptor 2): inhibitor
- PTPN1 (protein tyrosine phosphatase non-receptor type 1): inhibitor
- PLA2G1B (phospholipase A2 group IB): inhibitor
